# POLR2C (RNA polymerase II subunit C)

Organism: Homo sapiens
Source: TransmiR v3, ChIP-seq

Level 1: binding at a predicted promoter (227):
hsa-let-7a-2, hsa-let-7a-3, hsa-let-7b, hsa-mir-100, hsa-mir-101-1, hsa-mir-10392, hsa-mir-10393, hsa-mir-10394, hsa-mir-10395, hsa-mir-10396a, hsa-mir-10396b, hsa-mir-10397, hsa-mir-10398, hsa-mir-10399, hsa-mir-10400, hsa-mir-10401, hsa-mir-10522, hsa-mir-10523, hsa-mir-10525, hsa-mir-10526, hsa-mir-1179, hsa-mir-1184-1, hsa-mir-1184-2, hsa-mir-1184-3, hsa-mir-1199,
hsa-mir-1205, hsa-mir-1206, hsa-mir-1207, hsa-mir-12114, hsa-mir-12115, hsa-mir-12119, hsa-mir-12121, hsa-mir-12122, hsa-mir-12127, hsa-mir-12128, hsa-mir-12129, hsa-mir-12130, hsa-mir-12132, hsa-mir-12133, hsa-mir-12135, hsa-mir-12136, hsa-mir-1225, hsa-mir-1234, hsa-mir-1247, hsa-mir-125b-1, hsa-mir-126, hsa-mir-1271, hsa-mir-1272, hsa-mir-1285-2, hsa-mir-129-2,
hsa-mir-1302-10, hsa-mir-1302-2, hsa-mir-1302-3, hsa-mir-1302-9, hsa-mir-146b, hsa-mir-1538, hsa-mir-1843, hsa-mir-190a, hsa-mir-195, hsa-mir-196b, hsa-mir-197, hsa-mir-1976, hsa-mir-203b, hsa-mir-219a-1, hsa-mir-2467, hsa-mir-26a-1, hsa-mir-3124, hsa-mir-3134, hsa-mir-3143, hsa-mir-3166, hsa-mir-3174, hsa-mir-3178, hsa-mir-3180-1, hsa-mir-3180-2, hsa-mir-3180-3,
hsa-mir-3180-4, hsa-mir-3180-5, hsa-mir-3184, hsa-mir-3185, hsa-mir-3188, hsa-mir-3190, hsa-mir-3195, hsa-mir-3197, hsa-mir-3198-2, hsa-mir-3199-1, hsa-mir-320b-1, hsa-mir-335, hsa-mir-342, hsa-mir-34a, hsa-mir-3619, hsa-mir-3622a, hsa-mir-3648-1, hsa-mir-3648-2, hsa-mir-3649, hsa-mir-3650, hsa-mir-3661, hsa-mir-3663, hsa-mir-3664, hsa-mir-3671, hsa-mir-3678,
hsa-mir-3688-2, hsa-mir-3714, hsa-mir-3908, hsa-mir-3913-1, hsa-mir-3913-2, hsa-mir-3918, hsa-mir-3919, hsa-mir-3927, hsa-mir-3928, hsa-mir-4256, hsa-mir-4298, hsa-mir-4304, hsa-mir-4321, hsa-mir-4322, hsa-mir-4429, hsa-mir-4440, hsa-mir-4441, hsa-mir-4442, hsa-mir-4464, hsa-mir-4466, hsa-mir-4486, hsa-mir-4501, hsa-mir-4505, hsa-mir-4508, hsa-mir-4514,
hsa-mir-4516, hsa-mir-4520-2, hsa-mir-4521, hsa-mir-4530, hsa-mir-4632, hsa-mir-4638, hsa-mir-4640, hsa-mir-4645, hsa-mir-4660, hsa-mir-4665, hsa-mir-4671, hsa-mir-4674, hsa-mir-4678, hsa-mir-4683, hsa-mir-4692, hsa-mir-4697, hsa-mir-4710, hsa-mir-4712, hsa-mir-4713, hsa-mir-4716, hsa-mir-4733, hsa-mir-4734, hsa-mir-4737, hsa-mir-4746, hsa-mir-4754,
hsa-mir-4757, hsa-mir-4763, hsa-mir-4767, hsa-mir-4793, hsa-mir-4794, hsa-mir-4796, hsa-mir-4802, hsa-mir-497, hsa-mir-5002, hsa-mir-5004, hsa-mir-5087, hsa-mir-5188, hsa-mir-5191, hsa-mir-548ak, hsa-mir-548f-3, hsa-mir-548v, hsa-mir-551b, hsa-mir-5580, hsa-mir-563, hsa-mir-564, hsa-mir-568, hsa-mir-5692c-2, hsa-mir-5693, hsa-mir-5696, hsa-mir-5703,
hsa-mir-5787, hsa-mir-603, hsa-mir-604, hsa-mir-606, hsa-mir-6073, hsa-mir-6077, hsa-mir-6080, hsa-mir-6083, hsa-mir-6089-1, hsa-mir-6090, hsa-mir-6129, hsa-mir-613, hsa-mir-6131, hsa-mir-639, hsa-mir-651, hsa-mir-6510, hsa-mir-6511a-2, hsa-mir-6529, hsa-mir-661, hsa-mir-670, hsa-mir-6724-1, hsa-mir-6724-3, hsa-mir-6724-4, hsa-mir-6730, hsa-mir-6757,
hsa-mir-6765, hsa-mir-6770-2, hsa-mir-6782, hsa-mir-6791, hsa-mir-6796, hsa-mir-6833, hsa-mir-6859-2, hsa-mir-6880, hsa-mir-7-2, hsa-mir-7112, hsa-mir-7155, hsa-mir-718, hsa-mir-7845, hsa-mir-7846, hsa-mir-7847, hsa-mir-8059, hsa-mir-8076, hsa-mir-9-1, hsa-mir-9-2, hsa-mir-9-3, hsa-mir-938, hsa-mir-9718, hsa-mir-9851, hsa-mir-9898, hsa-mir-9899,
hsa-mir-9903, hsa-mir-9986

Level 2: binding at a promoter supported by high-throughput data (815):
hsa-mir-4308, hsa-mir-4633, hsa-mir-6075, hsa-mir-3651, hsa-mir-6855, hsa-mir-6818, hsa-mir-3194, hsa-mir-6884, hsa-mir-5572, hsa-mir-550a-2, hsa-mir-4648, hsa-mir-6133, hsa-mir-6848, hsa-mir-583, hsa-mir-3912, hsa-mir-500a, hsa-mir-4720, hsa-mir-6070, hsa-mir-3656, hsa-mir-5706, hsa-mir-6862-2, hsa-mir-6837, hsa-mir-4657, hsa-mir-4781, hsa-mir-6829,
hsa-mir-8066, hsa-mir-1255b-2, hsa-mir-6889, hsa-mir-7109, hsa-mir-1294, hsa-mir-940, hsa-mir-4730, hsa-mir-6748, hsa-mir-6869, hsa-mir-15a, hsa-mir-6769b, hsa-mir-6762, hsa-mir-6830, hsa-mir-6875, hsa-mir-181b-2, hsa-mir-4306, hsa-mir-6753, hsa-mir-6742, hsa-mir-1306, hsa-mir-6731, hsa-mir-1243, hsa-mir-4659a, hsa-mir-7641-2, hsa-mir-3121, hsa-mir-4676,
hsa-mir-378d-2, hsa-mir-8077, hsa-mir-619, hsa-mir-6885, hsa-mir-1301, hsa-mir-744, hsa-mir-99b, hsa-mir-374a, hsa-mir-200c, hsa-mir-4753, hsa-mir-6777, hsa-mir-616, hsa-mir-6793, hsa-mir-4666a, hsa-mir-3662, hsa-mir-6504, hsa-mir-4646, hsa-mir-148a, hsa-mir-3157, hsa-mir-3922, hsa-mir-8055, hsa-mir-7111, hsa-mir-6817, hsa-mir-3975, hsa-mir-7107,
hsa-mir-425, hsa-mir-6501, hsa-mir-548c, hsa-mir-660, hsa-mir-3139, hsa-mir-6823, hsa-mir-8082, hsa-mir-5095, hsa-mir-4511, hsa-mir-5000, hsa-mir-5190, hsa-mir-3165, hsa-mir-4688, hsa-mir-933, hsa-mir-1180, hsa-mir-6851, hsa-mir-3130-2, hsa-mir-27a, hsa-mir-1254-1, hsa-mir-4663, hsa-mir-500b, hsa-mir-4695, hsa-mir-4474, hsa-mir-3960, hsa-mir-558,
hsa-mir-562, hsa-mir-6512, hsa-mir-4517, hsa-mir-4785, hsa-mir-6820, hsa-mir-203a, hsa-mir-1273g, hsa-mir-548d-1, hsa-mir-3136, hsa-mir-6821, hsa-mir-4724, hsa-mir-4259, hsa-mir-20a, hsa-mir-576, hsa-mir-4469, hsa-mir-6804, hsa-mir-5090, hsa-mir-324, hsa-let-7g, hsa-mir-5094, hsa-mir-30e, hsa-mir-483, hsa-mir-130b, hsa-mir-1256, hsa-mir-7161,
hsa-mir-1296, hsa-mir-6515, hsa-mir-4642, hsa-mir-6509, hsa-mir-1278, hsa-mir-1292, hsa-mir-559, hsa-mir-3657, hsa-mir-6750, hsa-mir-6505, hsa-mir-1302-11, hsa-mir-942, hsa-mir-611, hsa-mir-3613, hsa-mir-589, hsa-mir-29b-2, hsa-mir-4534, hsa-mir-6882, hsa-mir-1252, hsa-mir-5092, hsa-mir-24-1, hsa-mir-6870, hsa-mir-6895, hsa-mir-181a-2, hsa-mir-6751,
hsa-mir-590, hsa-mir-4482, hsa-mir-4664, hsa-mir-4722, hsa-mir-5096, hsa-mir-593, hsa-mir-597, hsa-mir-1231, hsa-mir-6819, hsa-mir-6798, hsa-mir-3199-2, hsa-mir-6737, hsa-mir-6799, hsa-mir-4523, hsa-mir-6771, hsa-mir-7855, hsa-mir-3620, hsa-mir-4779, hsa-mir-8057, hsa-mir-615, hsa-mir-6745, hsa-mir-6859-3, hsa-mir-1307, hsa-mir-185, hsa-mir-6813,
hsa-mir-6752, hsa-mir-27b, hsa-mir-769, hsa-mir-4644, hsa-mir-4673, hsa-mir-4436b-1, hsa-mir-6792, hsa-mir-320b-2, hsa-mir-1258, hsa-mir-25, hsa-mir-5697, hsa-mir-6852, hsa-mir-1908, hsa-mir-6766, hsa-mir-3926-1, hsa-mir-6808, hsa-mir-3179-4, hsa-mir-5581, hsa-mir-21, hsa-mir-224, hsa-mir-6747, hsa-mir-326, hsa-mir-3936, hsa-mir-6873, hsa-mir-939,
hsa-mir-4512, hsa-mir-3120, hsa-mir-638, hsa-mir-6853, hsa-mir-19a, hsa-mir-548h-3, hsa-mir-3973, hsa-mir-548l, hsa-mir-5695, hsa-mir-4427, hsa-mir-653, hsa-mir-148b, hsa-mir-3941, hsa-mir-626, hsa-mir-548au, hsa-mir-4777, hsa-mir-1276, hsa-mir-6728, hsa-mir-6735, hsa-mir-6773, hsa-mir-6768, hsa-mir-454, hsa-mir-4498, hsa-mir-6842, hsa-mir-1913,
hsa-mir-6843, hsa-mir-3680-2, hsa-mir-6883, hsa-mir-196a-1, hsa-mir-566, hsa-mir-548k, hsa-mir-6772, hsa-mir-8072, hsa-mir-6754, hsa-mir-577, hsa-mir-499a, hsa-mir-574, hsa-mir-6081, hsa-mir-551a, hsa-mir-4774, hsa-mir-6827, hsa-mir-601, hsa-mir-4295, hsa-mir-6879, hsa-mir-6849, hsa-mir-423, hsa-mir-301a, hsa-mir-5088, hsa-mir-3614, hsa-mir-16-1,
hsa-mir-5003, hsa-mir-3181, hsa-mir-545, hsa-mir-4499, hsa-mir-501, hsa-mir-4515, hsa-mir-625, hsa-mir-365a, hsa-mir-3677, hsa-mir-6729, hsa-mir-6844, hsa-mir-6834, hsa-mir-548o-2, hsa-mir-4254, hsa-mir-4723, hsa-mir-30b, hsa-mir-378j, hsa-mir-3202-1, hsa-mir-4654, hsa-mir-6740, hsa-mir-6847, hsa-mir-4745, hsa-mir-182, hsa-mir-6891, hsa-mir-581,
hsa-mir-6761, hsa-mir-4797, hsa-mir-644a, hsa-mir-924, hsa-mir-3605, hsa-mir-6854, hsa-mir-6738, hsa-mir-375, hsa-mir-6759, hsa-mir-6717, hsa-mir-6874, hsa-mir-652, hsa-mir-4684, hsa-mir-374b, hsa-mir-345, hsa-mir-6893, hsa-mir-635, hsa-mir-191, hsa-mir-6124, hsa-mir-548ar, hsa-mir-1224, hsa-let-7f-1, hsa-mir-6758, hsa-mir-4762, hsa-mir-580,
hsa-mir-4701, hsa-mir-937, hsa-mir-3164, hsa-mir-922, hsa-mir-4263, hsa-mir-6776, hsa-mir-6513, hsa-mir-32, hsa-mir-7150, hsa-mir-6861, hsa-mir-4504, hsa-mir-555, hsa-mir-1228, hsa-mir-92a-1, hsa-mir-4755, hsa-mir-149, hsa-mir-4748, hsa-mir-3170, hsa-mir-5690, hsa-mir-6741, hsa-mir-548t, hsa-mir-3658, hsa-mir-548s, hsa-mir-3179-1, hsa-mir-130a,
hsa-mir-1287, hsa-mir-3940, hsa-mir-188, hsa-mir-362, hsa-mir-4800, hsa-mir-6862-1, hsa-mir-600, hsa-mir-588, hsa-mir-93, hsa-mir-6778, hsa-mir-6859-1, hsa-mir-2110, hsa-mir-6511b-1, hsa-mir-5587, hsa-mir-1204, hsa-mir-1304, hsa-mir-4691, hsa-mir-548bb, hsa-mir-4658, hsa-mir-1910, hsa-mir-3160-1, hsa-mir-6787, hsa-mir-361, hsa-mir-4257, hsa-mir-3064,
hsa-mir-5189, hsa-mir-8075, hsa-mir-6079, hsa-mir-210, hsa-mir-6881, hsa-mir-1178, hsa-mir-4765, hsa-mir-3680-1, hsa-mir-4653, hsa-mir-7856, hsa-mir-92b, hsa-mir-5047, hsa-mir-4251, hsa-mir-6739, hsa-mir-6886, hsa-mir-569, hsa-mir-4470, hsa-mir-6767, hsa-mir-6835, hsa-mir-15b, hsa-mir-200b, hsa-mir-6780b, hsa-mir-607, hsa-mir-575, hsa-mir-941-4,
hsa-mir-5008, hsa-mir-6727, hsa-mir-139, hsa-mir-4721, hsa-mir-449a, hsa-mir-632, hsa-mir-6890, hsa-mir-532, hsa-mir-548an, hsa-mir-3692, hsa-mir-548ac, hsa-mir-1233-1, hsa-mir-4758, hsa-mir-1273f, hsa-mir-4667, hsa-mir-4782, hsa-mir-6780a, hsa-mir-198, hsa-mir-4741, hsa-mir-7854, hsa-mir-7851, hsa-mir-6743, hsa-mir-6802, hsa-mir-151a, hsa-mir-1226,
hsa-mir-5006, hsa-mir-30d, hsa-mir-3679, hsa-mir-378a, hsa-mir-578, hsa-mir-6736, hsa-mir-6786, hsa-mir-7106, hsa-mir-5702, hsa-mir-6084, hsa-mir-7705, hsa-mir-1286, hsa-mir-7706, hsa-mir-6892, hsa-mir-4768, hsa-mir-620, hsa-mir-1249, hsa-mir-6850, hsa-mir-6721, hsa-mir-2278, hsa-mir-1182, hsa-mir-3610, hsa-mir-3150a, hsa-mir-3153, hsa-mir-941-3,
hsa-mir-4639, hsa-mir-6508, hsa-mir-5192, hsa-mir-378g, hsa-mir-2909, hsa-mir-1255a, hsa-mir-1343, hsa-mir-4690, hsa-mir-5010, hsa-mir-6764, hsa-mir-1469, hsa-mir-4681, hsa-mir-98, hsa-mir-1909, hsa-mir-6857, hsa-mir-4700, hsa-mir-3909, hsa-mir-544b, hsa-mir-1281, hsa-mir-4743, hsa-mir-3128, hsa-mir-4709, hsa-mir-4448, hsa-mir-4680, hsa-mir-1262,
hsa-mir-3146, hsa-mir-3198-1, hsa-mir-4459, hsa-mir-6868, hsa-mir-183, hsa-mir-4742, hsa-mir-584, hsa-mir-3138, hsa-mir-6755, hsa-mir-664b, hsa-let-7i, hsa-mir-4525, hsa-mir-4444-1, hsa-mir-6814, hsa-mir-29c, hsa-mir-1825, hsa-mir-6779, hsa-mir-3611, hsa-mir-6876, hsa-mir-505, hsa-mir-5089, hsa-mir-4771-2, hsa-mir-4775, hsa-mir-621, hsa-mir-502,
hsa-mir-3122, hsa-mir-4296, hsa-mir-101-2, hsa-mir-4312, hsa-mir-6856, hsa-mir-7113, hsa-mir-6832, hsa-mir-3652, hsa-mir-553, hsa-mir-3116-1, hsa-let-7d, hsa-mir-1227, hsa-mir-4787, hsa-mir-3192, hsa-mir-7976, hsa-mir-23a, hsa-mir-1181, hsa-mir-320a, hsa-mir-6165, hsa-mir-4728, hsa-mir-1914, hsa-mir-1236, hsa-mir-26b, hsa-mir-4751, hsa-mir-548aw,
hsa-mir-4422, hsa-mir-6858, hsa-mir-3183, hsa-mir-7114, hsa-mir-6785, hsa-mir-3175, hsa-mir-4669, hsa-mir-629, hsa-mir-6746, hsa-mir-6831, hsa-mir-3127, hsa-mir-3944, hsa-mir-6846, hsa-mir-4651, hsa-mir-491, hsa-mir-181a-1, hsa-mir-941-2, hsa-mir-3655, hsa-mir-4519, hsa-mir-1288, hsa-mir-4726, hsa-mir-6732, hsa-mir-6878, hsa-mir-4292, hsa-mir-4769,
hsa-mir-2277, hsa-let-7e, hsa-mir-614, hsa-mir-1290, hsa-mir-636, hsa-mir-5194, hsa-mir-4526, hsa-mir-7844, hsa-mir-135b, hsa-mir-3177, hsa-mir-6839, hsa-mir-554, hsa-mir-3125, hsa-mir-6734, hsa-mir-1302-4, hsa-mir-141, hsa-mir-4485, hsa-mir-6506, hsa-mir-449b, hsa-mir-1289-1, hsa-mir-5584, hsa-mir-33b, hsa-mir-103a-2, hsa-mir-6781, hsa-mir-339,
hsa-mir-125a, hsa-mir-4677, hsa-mir-1273c, hsa-mir-3137, hsa-mir-489, hsa-mir-10a, hsa-mir-4747, hsa-mir-7108, hsa-mir-1203, hsa-mir-365b, hsa-mir-6795, hsa-mir-340, hsa-mir-548al, hsa-mir-765, hsa-mir-4731, hsa-mir-3126, hsa-mir-1277, hsa-mir-4725, hsa-mir-3916, hsa-mir-6800, hsa-mir-6812, hsa-mir-3200, hsa-mir-3978, hsa-mir-4707, hsa-mir-3163,
hsa-mir-6125, hsa-mir-647, hsa-mir-455, hsa-mir-3615, hsa-mir-186, hsa-mir-17, hsa-mir-548aa-2, hsa-mir-5687, hsa-mir-5699, hsa-mir-1238, hsa-mir-4637, hsa-mir-4260, hsa-mir-107, hsa-mir-6826, hsa-mir-4714, hsa-mir-6866, hsa-mir-4320, hsa-mir-1284, hsa-mir-4799, hsa-mir-612, hsa-mir-4766, hsa-mir-1237, hsa-mir-624, hsa-mir-3942, hsa-mir-4449,
hsa-mir-4729, hsa-mir-609, hsa-mir-200a, hsa-mir-449c, hsa-mir-3173, hsa-mir-6825, hsa-mir-218-1, hsa-mir-6783, hsa-mir-4749, hsa-mir-6824, hsa-mir-4522, hsa-mir-3133, hsa-mir-30c-1, hsa-mir-6845, hsa-mir-762, hsa-mir-8085, hsa-mir-6887, hsa-mir-627, hsa-mir-4435-2, hsa-mir-2116, hsa-mir-4804, hsa-mir-6815, hsa-mir-5009, hsa-mir-6894, hsa-mir-4489,
hsa-mir-548e, hsa-mir-4803, hsa-mir-1293, hsa-mir-193b, hsa-mir-1268b, hsa-mir-567, hsa-mir-4786, hsa-mir-6811, hsa-mir-6511a-1, hsa-mir-548b, hsa-mir-6803, hsa-mir-3115, hsa-mir-3621, hsa-mir-1233-2, hsa-mir-640, hsa-mir-6790, hsa-mir-193a, hsa-mir-7974, hsa-mir-548at, hsa-mir-548j, hsa-mir-2276, hsa-mir-648, hsa-mir-5001, hsa-mir-6864, hsa-mir-3609,
hsa-mir-659, hsa-mir-3140, hsa-mir-4795, hsa-mir-18a, hsa-mir-2355, hsa-mir-6822, hsa-mir-623, hsa-mir-6816, hsa-mir-4760, hsa-mir-561, hsa-mir-6836, hsa-mir-4764, hsa-mir-637, hsa-mir-6763, hsa-mir-6806, hsa-mir-6810, hsa-mir-16-2, hsa-mir-550a-3, hsa-mir-452, hsa-mir-4647, hsa-mir-4467, hsa-mir-4479, hsa-let-7a-1, hsa-mir-95, hsa-mir-6865,
hsa-mir-6807, hsa-mir-6769a, hsa-mir-6132, hsa-mir-6871, hsa-mir-4761, hsa-mir-6838, hsa-mir-1915, hsa-mir-548am, hsa-mir-5582, hsa-mir-6756, hsa-mir-6877, hsa-mir-1244-1, hsa-mir-4315-1, hsa-mir-31, hsa-mir-1539, hsa-mir-550a-1, hsa-mir-630, hsa-mir-548aq, hsa-mir-4285, hsa-mir-6770-3, hsa-mir-3654, hsa-mir-877, hsa-mir-766, hsa-mir-5091, hsa-mir-4503,
hsa-mir-548a-3, hsa-mir-6733, hsa-mir-106b, hsa-mir-579, hsa-mir-4685, hsa-mir-6888, hsa-mir-761, hsa-mir-641, hsa-mir-6511b-2, hsa-mir-591, hsa-mir-556, hsa-mir-671, hsa-mir-103a-1, hsa-mir-8064, hsa-mir-1537, hsa-mir-429, hsa-mir-4756, hsa-mir-22, hsa-mir-3618, hsa-mir-4744, hsa-mir-24-2, hsa-mir-7110, hsa-let-7f-2, hsa-mir-6797, hsa-mir-6840,
hsa-mir-548u, hsa-mir-6775, hsa-mir-3189, hsa-mir-1303, hsa-mir-7-1, hsa-mir-3155a, hsa-mir-1229, hsa-mir-33a, hsa-mir-548n, hsa-mir-484, hsa-mir-140, hsa-mir-4480, hsa-mir-4434, hsa-mir-23b, hsa-mir-26a-2, hsa-mir-8063, hsa-mir-6801, hsa-mir-943, hsa-mir-3161, hsa-mir-4784, hsa-mir-6789, hsa-mir-664a, hsa-mir-4452, hsa-mir-6719, hsa-mir-3176,
hsa-mir-3158-1, hsa-mir-1248, hsa-mir-4727, hsa-mir-634, hsa-mir-5187, hsa-mir-4453, hsa-mir-4641, hsa-mir-3684, hsa-mir-96, hsa-mir-301b, hsa-mir-6770-1, hsa-mir-4738, hsa-mir-3193, hsa-mir-6516, hsa-mir-3667, hsa-mir-6805, hsa-mir-4326, hsa-mir-3691, hsa-mir-19b-1, hsa-mir-4706, hsa-mir-5585, hsa-mir-3939, hsa-mir-28, hsa-mir-4258, hsa-mir-628,
hsa-mir-7703, hsa-mir-346, hsa-mir-128-1, hsa-mir-4635, hsa-mir-5588, hsa-mir-421, hsa-mir-6784, hsa-mir-941-5, hsa-mir-760, hsa-mir-4315-2, hsa-mir-181b-1, hsa-mir-6514, hsa-mir-3653, hsa-mir-4687, hsa-mir-8086, hsa-mir-4672, hsa-mir-941-1, hsa-mir-586, hsa-mir-4668, hsa-mir-4999, hsa-mir-1322, hsa-mir-2861, hsa-mir-5583-2, hsa-mir-150, hsa-mir-7843,
hsa-mir-3917, hsa-mir-1273d, hsa-mir-1183, hsa-mir-1266, hsa-mir-658, hsa-mir-4655, hsa-mir-3607, hsa-mir-643, hsa-mir-1291, hsa-mir-3162, hsa-mir-504, hsa-mir-4750, hsa-mir-1285-1, hsa-mir-6749, hsa-mir-4473
